microRNA set: TRIM65
Species: Homo sapiens
Database: miEAA, NPInter mature

microRNAs (34):
- hsa-miR-503-3p
- hsa-miR-1911-3p
- hsa-miR-4289
- hsa-miR-338-3p
- hsa-miR-4328
- hsa-miR-16-1-3p
- hsa-miR-665
- hsa-miR-590-3p
- hsa-miR-216a-3p
- hsa-miR-561-3p
- hsa-miR-204-5p
- hsa-miR-424-5p
- hsa-miR-370-3p
- hsa-miR-376a-5p
- hsa-miR-4290
- hsa-miR-145-3p
- hsa-miR-423-5p
- hsa-miR-3064-3p
- hsa-miR-324-3p
- hsa-miR-3166
- hsa-miR-6504-3p
- hsa-miR-15b-5p
- hsa-miR-93-3p
- hsa-miR-211-5p
- hsa-miR-410-3p
- hsa-miR-497-3p
- hsa-miR-195-3p
- hsa-miR-331-3p
- hsa-miR-149-3p
- hsa-miR-4287
- hsa-miR-1324
- hsa-miR-3139
- hsa-miR-376c-3p
- hsa-miR-6893-3p
